# CAC codon-amino acid adaptor activity

Organism: Candida albicans SC5314
Source: Gene Ontology annotations
Aspect: molecular function
Evidence codes: ISM sequence model; ISS sequence or structural similarity

A triplet codon-amino acid adaptor activity that recognizes a CAC codon.

Genes annotated directly (4):
- tH(GUG)5mt: enables, ISM PMID:9023104; ISS PMID:15449175
- tH(GUG)1 (tRNA-His): enables, ISM PMID:9023104
- tH(GUG)3 (tRNA-His): enables, ISM PMID:9023104
- tH(GUG)4mt: enables, ISM PMID:9023104; ISS PMID:15449175

Identifier: GO:0033426
Parent terms: is a triplet codon-amino acid adaptor activity
